GO term: calcium ion export
Species: Gallus gallus
Database: Gene Ontology annotations
Description: The directed movement of calcium ion out of a cell or organelle.
Identifier: GO:1901660
Parent terms: is a calcium ion transport
Aspect: biological process
Evidence codes: IEA electronic annotation

Genes annotated directly (3):
- MCOLN1 (mucolipin 1): involved in, IEA
- ATP2B4 (ATPase plasma membrane Ca2+ transporting 4): involved in, IEA
- RYR2 (ryanodine receptor 2): involved in, IEA
